ZNF865 (zinc finger protein 865)
Homo sapiens, ChEA3 tissue library, retina

Content: genes co-expressed with the factor in samples of this tissue

Co-expressed genes (300):
MYPOP, MAP7D1, MED15, RAB11FIP5, PRR12, DDA1, UBALD1, ATG9A, PPP1R9B, SCAF1, FURIN, CHERP, PLBD2, PACS1, GAS2L1, NFIC, CSK, ABHD12, MGRN1, RNF26, ZNF579, FBRS, ZNF628, WIZ, MRTFA,
CCDC124, MBOAT7, CAMTA2, SETD1A, RNF126, CAPZB, AP2A1, ZNF580, MAP2K7, WDR1, TICAM1, R3HDM4, ZYX, AP3D1, RABAC1, ARHGAP23, SH3GL1, RRAS, ZNF575, EPN1, CASKIN2, CANT1, PRMT2IP, TRIM8, TFE3,
TMEM259, JUND, LRP10, TRAPPC1, G6PD, CPTP, CDC42EP1, C19orf47, BAG3, RAB8A, ZNF524, RAB1B, MLF2, PNPLA2, GATAD2A, TGFBR3L, RAVER1, PPARD, LRRC8A, UPF1, RAB5C, ZBTB45, RRBP1, REXO1, PPDPF,
SORBS3, ARHGDIA, POLR2E, PPP6R1, RFX1, MIEN1, XYLT2, HCFC1R1, RBM42, POLD4, GNA11, UBE2M, PXN, SLC10A3, SPATC1L, MAP1S, BCKDK, CDK2AP2, EMC6, AHDC1, RELA, GGN, GALNT2, ETV2, UBTD1,
CBX6, BCL9L, FHL3, SYDE1, TMEM121, SIRT6, C17orf100, CNP, SELENOO, HSPBP1, GNB2, NACC2, CDC37, LAMP1, ANXA11, BRD4, CLDN9, PLEKHM2, MLLT1, ZNF444, DAPK3, CSNK1D, ATP5F1D, FBXW5, EHD2,
TLN1, RPL28, IKBKG, EMD, DTX2, MYADM, UBE2J2, CDK11B, NCLN, LRFN3, ICAM3, STK11, CSNK1G2, ADAT3, TUBG1, TBC1D22A, CC2D1A, LMF2, CDR2L, KXD1, ATN1, MAP2K2, TESK1, TMEM54, ZDHHC7,
CARD19, TIMM13, ZNF358, CCDC85B, CAPNS1, DMWD, ABHD16B, DAG1, PDLIM1, SLC29A1, SETD1B, TNK2, RIPOR1, SHKBP1, GUCD1, MAN2B2, MIF, GBF1, CNN2, ETHE1, TMEM256-PLSCR3, ITGB5, PDXK, DOHH, NAT14,
CIZ1, ZNF668, TRABD, DUSP14, SLC16A13, SIPA1L3, CASTOR1, SART1, JOSD2, PIEZO1, PRPF31, ACTN4, PTPN23, TOR4A, UCN, RHBDF1, P4HB, MAP2K3, RAPGEF1, ENTREP3, MGAT4B, YIPF2, SIRPA, MYO1C, CAPN1,
RNPEPL1, PKN1, GLIS2, ACTN1, RHOC, SCAND1, POFUT2, TMUB1, TMEM86B, TMEM248, CD81, CTB-50L17.10, PDLIM7, ADRM1, PNPLA6, ZBTB42, NOMO1, FDX2, MANBAL, FLII, ASB6, CBARP, FLNA, GPC1, CAPN2,
MADCAM1, PMM1, RARG, SLC38A12, AC145212.2, IQSEC2, MYL12B, ZDHHC8, PPP1R13L, HCFC1, SHARPIN, NACC1, MAPKAPK2, BCAR1, MYDGF, CCND3, ATP6V0C, MRPL41, COTL1, EHD1, BTBD2, LGALS2, AKT1S1, LDOC1, CHP1,
ILK, AP2S1, MYH9, SZRD1, KIAA2013, STRN4, ZNF703, RAD23A, CHMP4B, RARA, NR1H2, ANKRD11, SNAPC2, AGRN, OAZ1, POLR3H, RTL8A, NHSL3, TAX1BP3, ACOT2, TADA3, MYO18A, KIF1C, CHPF2, DRAP1,
NDST1, NCKIPSD, GFUS, HSF1, VASP, GIPC1, QSOX1, LASP1, AC018755.16, SHISA4, LSM10, STUB1, RTL8C, TAGLN2, ERCC2, C19orf73, ABC13-48559800H2.1, GNG12, TRADD, SEC16A, SEC61A1, ELF4, MED25, BAX, SF3A2
